Beta-crystallin B1 (CRYBB1)
Therapeutic Target Database, literature-reported target

Gene: CRYBB1
Synonyms: CRYBB1; Beta B1-crystallin
Function: Crystallins are the dominant structural components of the vertebrate eye lens.

Drugs by highest clinical status
Investigative: Double Oxidized Cysteine (inhibitor)
